microRNA set: homeostatic process (GO:0042592)
Species: Mus musculus
Database: miEAA, GO Annotations indirect mature

microRNAs (44):
- mmu-miR-3473c
- mmu-miR-692
- mmu-miR-30c-5p
- mmu-miR-302b-3p
- mmu-miR-5127
- mmu-miR-199a-3p
- mmu-miR-129-2-3p
- mmu-miR-467f
- mmu-miR-669m-3p
- mmu-miR-3085-3p
- mmu-miR-466e-3p
- mmu-miR-105
- mmu-miR-33-5p
- mmu-miR-3087-3p
- mmu-miR-335-3p
- mmu-miR-3097-3p
- mmu-miR-329-3p
- mmu-miR-294-3p
- mmu-miR-34b-5p
- mmu-miR-717
- mmu-miR-1197-3p
- mmu-miR-3110-5p
- mmu-miR-467g
- mmu-miR-362-3p
- mmu-miR-295-3p
- mmu-miR-150-5p
- mmu-miR-302d-3p
- mmu-miR-291a-3p
- mmu-miR-5125
- mmu-miR-743a-3p
- mmu-miR-30a-5p
- mmu-miR-466g
- mmu-miR-297b-3p
- mmu-miR-302a-3p
- mmu-miR-3101-5p
- mmu-miR-743b-3p
- mmu-miR-466a-3p
- mmu-miR-7b-5p
- mmu-miR-509-5p
- mmu-miR-466d-3p
- mmu-miR-129-1-3p
- mmu-miR-3470b
- mmu-miR-466n-3p
- mmu-miR-3064-5p
